Structure: epidermis suprabasal layer
Species: Mus musculus
Database: Alliance of Genome Resources curated wild-type expression
Identifier: EMAPA:35315
Parent terms: part of epidermis
Aspect: anatomical structure

Genes expressed here (45):
- Ager (advanced glycosylation end product-specific receptor): (TS24, immunohistochemistry) PMID:19679874
- Anxa8 (annexin A8): (TS28, RNA in situ) PMID:17082908; (TS27, immunohistochemistry) PMID:17082908; 1 more
- Bcl11a (BCL11 transcription factor A): (TS26, immunohistochemistry) PMID:29044125; (TS24, immunohistochemistry) PMID:29044125; 2 more
- Bcl11b (B cell leukemia/lymphoma 11B): (TS26, immunohistochemistry) PMID:29044125; (TS28, immunohistochemistry) PMID:17631058
- Bmp6 (bone morphogenetic protein 6): (TS27, immunohistochemistry) PMID:8421061
- Bnip3 (BCL2/adenovirus E1B interacting protein 3): (TS23, immunohistochemistry) PMID:24402046
- Casp14 (caspase 14): (TS26, immunohistochemistry) PMID:11526440
- Ccl17 (C-C motif chemokine ligand 17): (TS26, immunohistochemistry) PMID:30341279
- Cdh1 (cadherin 1): (TS28, immunohistochemistry) PMID:23108156
- Cebpa (CCAAT/enhancer binding protein alpha): (TS27, immunohistochemistry) PMID:18328085
- Crabp2 (cellular retinoic acid binding protein II): (TS28, immunohistochemistry) PMID:18805411
- Crb1 (crumbs family member 1, photoreceptor morphogenesis associated): (TS27, RNA in situ) PMID:14684155
- Cyp2b19 (cytochrome P450, family 2, subfamily b, polypeptide 19): (TS28, RNA in situ) PMID:9822682; (TS24, RNA in situ) PMID:9822682
- Dapl1 (death associated protein-like 1): (TS28, RNA in situ) PMID:15920738; (TS28, immunohistochemistry) PMID:15920738
- Dsc3 (desmocollin 3): (TS24, immunohistochemistry) PMID:23652796
- Dsg1a (desmoglein 1 alpha): (TS26, immunohistochemistry) PMID:36495876
- E2f5 (E2F transcription factor 5): (TS24, RNA in situ) PMID:9149906; (TS26, RNA in situ) PMID:9149906; 1 more
- Egfr (epidermal growth factor receptor): (TS26, immunohistochemistry) PMID:27105606; (TS28, immunohistochemistry) PMID:27105606; 1 more
- Elf5 (E74-like factor 5): (TS26, immunohistochemistry) PMID:39752333
- Fabp5 (fatty acid binding protein 5, epidermal): (TS28, immunohistochemistry) PMID:18805411; (TS28, immunohistochemistry) PMID:25340345
- Fgfbp1 (fibroblast growth factor binding protein 1): (TS28, RNA in situ) PMID:9178765
- Hes1 (hes family bHLH transcription factor 1): (TS25, immunohistochemistry) PMID:28205312
- Jun (Jun proto-oncogene, AP-1 transcription factor subunit): (TS27, immunohistochemistry) PMID:19303854
- Jund (jun D proto-oncogene, AP-1 transcription factor subunit): (TS27, immunohistochemistry) PMID:19303854
- Kdf1 (keratinocyte differentiation factor 1): (TS26, knock-in reporter) PMID:24075906; (TS26, RNA in situ) PMID:24075906
- Krt1 (keratin 1): (TS27, immunohistochemistry) PMID:23226340; (TS26, immunohistochemistry) PMID:27864691
- Krt10 (keratin 10): (TS26, immunohistochemistry) PMID:24075906; (TS26, immunohistochemistry) PMID:29044125; 6 more
- Krt18 (keratin 18): (TS27, immunohistochemistry) PMID:10571739
- Krt36 (keratin 36): (TS27, immunohistochemistry) PMID:10571739
- Lgals7 (lectin, galactose binding, soluble 7): (TS24, RNA in situ) PMID:10410902
- Loricrin (loricrin cornified envelope precursor protein): (TS24, RNA in situ) PMID:9822682; (TS27, immunohistochemistry) PMID:10571739
- Megf9 (multiple EGF-like-domains 9): (TS27, immunohistochemistry) PMID:16981854
- Mir203 (microRNA 203): (TS28, RNA in situ) PMID:23571213
- Mir34a (microRNA 34a): (TS27, RNA in situ) PMID:20090763
- Mki67 (antigen identified by monoclonal antibody Ki 67): (TS22, immunohistochemistry) PMID:10934043; (TS27, immunohistochemistry) PMID:19303854; 3 more
- Mxd1 (MAX dimerization protein 1): (TS28, RNA in situ) PMID:9519870
- Ndel1 (nudE neurodevelopment protein 1 like 1): (TS25, immunohistochemistry) PMID:21844209
- Pafah1b1 (platelet-activating factor acetylhydrolase, isoform 1b, subunit 1): (TS25, immunohistochemistry) PMID:21844209
- Prdm1 (PR domain containing 1, with ZNF domain): (TS24, immunohistochemistry) PMID:23948231; (TS27, knock-in reporter) PMID:23948231; 4 more
- Ptgs1 (prostaglandin-endoperoxide synthase 1): (TS26, immunohistochemistry) PMID:14632179; (TS28, immunohistochemistry) PMID:14632179
- Slc27a4 (solute carrier family 27 (fatty acid transporter), member 4): (TS24, RNA in situ) PMID:23271751
- Sox9 (SRY (sex determining region Y)-box 9): (TS24, immunohistochemistry) PMID:34432485
- St14 (suppression of tumorigenicity 14 (colon carcinoma)): (TS24, knock-in reporter) PMID:16980306
- Tbx3 (T-box 3): (TS25, immunohistochemistry) PMID:28205312; (TS27, immunohistochemistry) PMID:28205312
- Tfdp1 (transcription factor Dp 1): (TS26, RNA in situ) PMID:9149906; (TS23, RNA in situ) PMID:9149906
